Set: dmap1
Organism: Homo sapiens
Source: Harmonizome dataset GeneRIF Biological Term Annotations
Set type: biological term
Association: gene-biological term associations from literature-supported statements describing functions of genes
Measurement: association by literature curation
DNA methyltransferase 1 associated protein 1. This gene encodes a subunit of several, distinct complexes involved in the repression or activation of transcription. The encoded protein can independently repress transcription and is targeted to replication foci throughout S phase by interacting directly with the N-terminus of DNA methyltransferase 1. During late S phase, histone deacetylase 2 is added to this complex, providing a means to deacetylate histones in transcriptionally inactive heterochromatin following replication. The encoded protein is also a component of the nucleosome acetyltransferase of H4 complex and interacts with the transcriptional corepressor tumor susceptibility gene 101 and the pro-apoptotic death-associated protein 6, among others. Alternatively spliced transcript variants encoding the same protein have been described. [provided by RefSeq, Jul 2008] (NCBI Entrez Gene Database, 55929)

Genes (2):
DMAP1, ATM
